# H2722

Organism: Homo sapiens
Source: Harmonizome dataset COSMIC Cell Line Gene Mutation Profiles
Set type: cell line
Association: gene-cell line associations by mutation of gene in cell line
Measurement: gene mutation by data aggregation

cell line derived from -666 (Catalogue of Somatic Mutations In Cancer)

Genes (264):
A2ML1, ABCC9, ACAA2, ACAP3, ADAMTSL2, ADCY5, ADRA2B, AKR1C1, ALPP, ALS2, ANKHD1, ANKHD1-EIF4EBP3, ANKRD13C, ANKRD36C, ANKS3, AQR, ARHGAP32, ARHGAP42, ARL8B, ARMC1, ARPP21, ARSG, ASPM, ASS1, ATAD2,
ATP2C1, ATR, BAG3, BAIAP3, BBS4, BCL9, BMP1, BNC2, BRINP3, CACNA1C, CACNA1H, CAMKK1, CAPN13, CAPN15, CAPRIN2, CARD11, CBLIF, CCDC142, CCDC15, CCDC158, CDC7, CDH5, CDK5RAP3, CEACAM6, CELSR3,
CEP290, CHAF1A, CIMIP2A, COASY, COL9A3, COX6B1P3, CRLF3, CYP2A7P1, CYP2C8, CYP2W1, CYSLTR1, DCBLD1, DCC, DCHS1, DDC, DENND4A, DHX30, DNAJC14, DOT1L, DRC1, DST, EGR1, EGR3, EIF3J, EPG5,
ERN2, ETV3, EVI2B, EVPL, EXOSC1, FAT1, FAT2, FAT4, FBXO36, FCGR3A, FCHO1, FLG2, FRZB, GALNT10, GALNT15, GALNT4, GALNT5, GCC2, GDPD3, GFOD2, GOLGA6A, GPD1L, GPLD1, GPR158, GREB1,
GTF2E2, GTF3C1, GUSB, H2BC8, HCN3, HLA-DRB1, HNRNPC, HSPA6, HUWE1, IFITM5, IFT122, IFT38, ITGB7, ITSN2, KANK4, KCNK13, KCNQ1, KCNU1, KDM4B, KDM6B, KIAA1671, KIF27, KIF5B, KMT2C, KRT38,
KRT84, KRTAP5-2, KRTAP5-4, LARS2, LIFR, LRG1, LRP1, LRRK1, LSR, MAN2C1, MAP3K8, MAP7, MAPK13, MAPK6, MC3R, MCC, MCM9, MCPH1, MEAK7, MLH3, MOV10L1, MPZL1, MPZL2, MRI1, MTF1,
MUC4, MUSK, MYO3A, MYO9A, NCOA3, NCOR2, NEB, NF2, NFATC1, NFRKB, NGEF, NKX2-1, NLRP8, NOD1, NOP14, ODAD1, OGFOD2, OPA1, OR3A3, OR4S1, OR9Q1, OR9Q2, OSBPL6, PCBP4, PCDHB8,
PCDHGA1, PCDHGA10, PCDHGB2, PDCD11, PDE6B, PDHA1, PEAK1, PGAP1, PLEKHG1, POU2F1, POU2F3, PPP2R5A, PRMT8, PRRC2A, PSME4, RACGAP1, RETNLB, RFTN2, RGS7, RIMBP2, RIOK3, RNF31, ROBO3, RP1L1, RPL38,
SACK1D, SCN3A, SEC14L5, SERPINI2, SGF29, SIGLEC10, SKIC3, SLC17A5, SLC25A28, SLC37A2, SLC4A5, SLC5A2, SMG6, SNX5, SOX7, SPATA31D1, SPATA31D4, SPATC1, SPINT2, SPNS2, SPTLC1, SRGAP2, SRGAP3, ST8SIA4, STAB1,
STAU2, STON1-GTF2A1L, STYXL2, SVEP1, SYNE2, SYNE3, TAS1R2, TCEAL4, TMC4, TMC5, TMEM184A, TMEM198, TMT1B, TNC, TNIK, TRRAP, TSPOAP1, TTN, UBE2N, UPF1, USP35, USP51, UTP18, VSIG10L, VWDE,
WDHD1, XPO1, XPO5, XXYLT1, ZFP57, ZNF177, ZNF189, ZNF234, ZNF256, ZNF292, ZNF532, ZNF536, ZNF777, ZSCAN31
